# ZNF625 (zinc finger protein 625)

Organism: Homo sapiens
Source: ChEA3 tissue library, osteoblast
Content: genes co-expressed with the factor in samples of this tissue

Co-expressed genes (300):
PPP1R26P1 RP4-597J3.1 RP11-709A23.2 H1-3 RP11-106D4.3 SLC2A3P4 H4C1 NPM1P11 CTC-422A18.1 RP11-106E7.1 H2BC17 RAD17P2 H1-1 RP11-697N18.1 CCNB2P1 RP3-472M2.2 NECAB1 RP11-648O15.1 SPATA7 CFAP299 TYRO3P H3C13 ZNF680 POTEG H2BC14
PIGFP2 UBE3D RP11-160A9.3 STPG4 CTD-2026D20.3 GIMAP2 LCORL VENTXP5 RP11-123C21.3 CTD-2540L5.9 H3C8 H3C1 RP11-618N24.1 EID3 RP5-864K19.6 GTPBP10 TAS2R18P CTD-2651B20.5 MRPS30 H2AC8 ZNF2 H3C2 AP004289.1 SAMD13 MRPS21P9
BMP2KL LCN15 RPS15AP6 SPCS1 RP11-8L18.2 C16orf54 ZNF138 RP11-2H8.4 H2AC16 L3MBTL4 ERN2 DNAH14 SPAG16 H3C11 ZNF543 H4C11 C3orf49 ZNF876P ZNF85 SMIM8 ITIH1 RP3-405J10.5 RP11-312B8.2 H2BC8 CLPS
DCLRE1C CEP70 RP11-212F11.1 ACTL7A ZNF586 H3C7 RPL23AP36 VSTM1 H3C3 AP002962.1 RP1-296G17.3 FEZF2 PRPF18 GLRX5 IGHVII-28-2 RP11-597G23.1 RP11-123C21.1 ZNF563 ENPP7P8 RP11-641C17.4 RGS9 LSR RP11-507M3.1 RP11-106J23.1 HOGA1
AKR1C6P ODCP ZNF394 AC004022.8 CLDN10 RP11-299L17.1 MRPL15P1 CHCHD4P4 AC144530.1 PDE6C RP11-546M4.1 MGAT4EP LIN7C CCNH CTD-3236F5.1 PRELID2 DHRS4L1 SMC1B RP11-407P15.1 TRPM5 BCORP1 RP11-330C7.3 GSTA9P OR4F15 RP11-358D17.1
TSGA13 RP13-726E6.2 H2AC11 STKLD1 RP11-247I13.6 RP11-580P21.1 ZNF254 RNF19BPY BNIP3P27 RP11-597D13.7 RPSAP67 SEMG2 RPS23P6 IGHV1-3 CTD-2542C24.2 SYCP3 NANOGP1 SUGT1 CTD-2037K23.1 IL23R ARIH2OS RP11-662I13.1 EFCAB5 POTEM ANAPC10
TRIM43B LETM2 TEX13D MTATP6P9 RP11-716D19.1 LIPT2 SSX2 AC006335.11 PNLIPRP2 KRT126P DEFB118 RP11-325E14.5 RPS27P15 CRYBA1 FKBP4P6 TRAJ16 RPL39P26 RP11-432M8.9 RP11-496B10.1 OR51A8P RP5-1128N12.2 RP5-1107A17.2 MTCO3P20 RP11-404F10.5 S100G
LUZP6 ZNF965P H2BC11 RP11-134L4.2 TMPRSS11E OR6C64P RP1-101K10.4 PLSCR2 GU182352.1 TRAJ42 OSBPL9P4 RP11-427E4.1 OR4A5 LRRC26 RP11-521C20.1 MTND2P8 ABCA10 CLK3P2 AC009541.1 CETN1 MTCYBP29 H2AC12 AC007969.5 AC010150.1 RPS2P41
GUCA2B PRYP3 DPH6 RP11-158I3.1 BCRP6 DUXAP3 KRT18P43 RP11-507F16.1 TRAPPC2P7 TRBV7-7 AC009892.2 AC079907.1 AC138623.1 AF228730.5 CTB-49A3.1 DHFRP2 FLT1P1 MED13P1 MTND1P17 OR4A21P RBMY1F RHAG RP11-104D21.2 RP11-10F11.3 RP11-12N13.2
RP11-191L9.5 RP11-368M16.8 RP11-393B14.2 RP11-399L7.3 RP11-424I3.1 RP11-463J7.3 RP11-488I4.2 RP11-812E19.13 RPL12P5 RPSAP65 ELOCP12 ELOCP6 VN1R65P HMGN2P22 LOC401913 SOX14 RP11-630H24.3 GOLGA5P1 RP11-515C16.1 UGT2B28 CYP4F44P AC006326.3 AMMECR1LP1 GAPDHP51 ACTR3BP2
IGLV6-57 FAM30B RP11-210H10__A.1 DRD5 KLF4P1 UBE2WP1 TTC32 MARK2P5 ADAM2 RBMY1J RP11-107P7.6 RP11-229C3.4 RP11-263C16.2 RP11-98P2.1 HNRNPA1P35 OR7A15P RAB28P1 HMGN2P31 HMX2 BCL9P1 OR7E145P RP11-1223D19.1 RP11-476I15.6 AC073476.1 FRG2IP
OR4C7P RP11-3K16.1 RP11-639F1.2 RPL17P26 LYZL2 CTD-2396E7.7 LL22NC03-88E1.17 RP1-59B16.1 CKS1BP7 RP11-603J24.7 CFAP141 GC LGALS7 DEFB4B CEACAMP9 ANGPTL3 MTCO2P31 BBIP1 CTB-25J19.1 RP11-549A6.1 GSG1L2 PRSS29P OR2W5 OR5M13P OLFM3
